Organism: Gallus gallus
Source: Gene Ontology annotations
Aspect: molecular function
Evidence codes: IBA biological aspect of ancestor; IEA electronic annotation; ISS sequence or structural similarity

Genes annotated directly (4):
- PLEKHA5 (pleckstrin homology domain containing A5): enables, IBA; IEA
- SESTD1 (SEC14 and spectrin domain containing 1): enables, IBA; IEA
- TOM1 (target of myb1 membrane trafficking protein): enables, ISS; IEA
- VEPH1 (ventricular zone expressed PH domain containing 1): enables, IBA

Genes annotated directly: enables, IEA (9):
SH3PXD2B, OBSCN, RUBCNL, PLA2G4A, SNX24, A0A8V0YVC0, PLEKHF1, PLCZ1, LANCL2

GO term: phosphatidylinositol-5-phosphate binding
Binding to phosphatidylinositol-5-phosphate, a derivative of phosphatidylinositol in which the inositol ring is phosphorylated at the 5' position.
Identifier: GO:0010314
Parent terms: is a anion binding; is a phosphatidylinositol phosphate binding
